Gene set: TG(18:1(11Z)/14:0/20:4(5Z,8Z,11Z,14Z))
Species: Homo sapiens
Database: Harmonizome dataset HMDB Metabolites of Enzymes
Link: http://www.hmdb.ca/metabolites/HMDB49082
Set type: metabolite
Association: protein-metabolite associations by manual literature curation
Measurement: association by literature curation

Genes (34):
APOA4, APOB, CD36, MTTP, LIPE, PNPLA4, LIPF, MOGAT1, DGAT2, CEL, MOGAT2, CPT1A, PNPLA3, CPT1B, APOE, PNLIPRP1, CPT2, APOC3, LIPC, MGLL, MOGAT3, LIPG, PNLIP, PLB1, APOA1,
DGAT1, CES1, LIPA, SLC27A1, APOA5, LPL, PNLIPRP2, P4HB, CETP
